Transcription factor: Pitx1 (paired-like homeodomain transcription factor 1)
Organism: Mus musculus
Source: UniBind robust binding sites (part 1 of 2)
Method: ChIP-seq peaks with a well-placed motif match, within 1000 bases of a transcription start site; from most of the collection's experiments

Genes with a site, most supported first (3322):
Sulf1, ENSMUSG00000093843, Stk11ip, Scg2, Ugt1a7c, Lemd1, Traf3ip2, Gm16364, Jmjd1c, Mrln, Snrpd3, Gucd1, Med16, ENSMUSG00000095023, Dusp6, ENSMUSG00000112430, Krr1, Stat6, Pan2, Phykpl, Ubb, ENSMUSG00000087120, B230206L02Rik, Cwc25, Med24,
ENSMUSG00000065944, Cenpo, Ptrhd1, Dcaf4, Ptgr2, Acyp1, Cep170b, Peg13, ENSMUSG00000088219, Gm49476, Gm49539, Nfkbiz, Gm10791, Tiam1, Khsrp, Ltbp1, Tjp2, Sgms1, Dnmbp, ENSMUSG00000117848, Kazald1, Sh3pxd2a, Surf6, Phyhd1, Knl1,
Flrt3, Smim26, Ttll9, ENSMUSG00000084897, Kcns1, ENSMUSG00000085274, Gm10728, Pigo, Gm38102, Gtf2ird1, Gm42882, Stard13, Cald1, Hoxa9, Apobec1, Itfg2, Tnnt1, Gm16174, Gm35611, Ddias, Prcp, Txnl4b, Dhx38, Sdr42e1, Acad8,
Thyn1, Snapc5, 4933433G15Rik, Rbms3, Gm17396, Ikbkg, Efnb1, Tcea1, ENSMUSG00000048538, Ppp1r42, ENSMUSG00000095780, Ncoa2, Xkr9, Eya1, Eloc, D030040B21Rik, ENSMUSG00000094926, Sdhaf4, ENSMUSG00000102495, Adgrb3, Gm9884, Ptp4a1, Zfp451, Dst, Imp4,
Vma22, Kansl3, Ankrd39, ENSMUSG00000103531, Pou3f3, ENSMUSG00000060424, Gm20646, AI597479, Tgfbrap1, Gulp1, Col5a2, ENSMUSG00000098549, Gm28319, Gm28055, Gls, Mstn, Asnsd1, Gm28551, Asdurf, Sf3b1, Als2, Gm37737, Fzd7, Gm26813, Gm973,
Bmpr2, Gm37977, Wdr12, Nbeal1, Gm11587, Gm13754, Klf7, Mettl21a, Gm28982, Idh1, Pikfyve, Ikzf2, Bard1, Atic, ENSMUSG00000101764, Gm29185, Catip, Cdk5r2, Dnpep, Epha4, Gm28386, Cul3, Daw1, Mir6353, Slc16a14,
Cab39, ENSMUSG00000087538, Ptma, Ugt1a6b, ENSMUSG00000101662, Gm28723, ENSMUSG00000098368, ENSMUSG00000103292, Cops8, Gm28382, ENSMUSG00000101705, Sned1, Farp2, Gin1, Ppip5k2, ENSMUSG00000089782, B230216N24Rik, Gm29461, Cdh20, ENSMUSG00000099669, Relch, Kdsr, Nifk, Clasp1, Rnu4atac,
ENSMUSG00000107722, Mir6346, Gli2, Epb41l5, En1, Lypd1, Ubxn4, Gm37954, Nucks1, Slc45a3, Gm38308, Prelp, Adipor1, Ppp1r12b, Elf3, Timm17a, Tmem9, ENSMUSG00000097113, Gm37099, Lhx9, Dennd1b, Gm37045, Crb1, Glrx2, Gm29515,
Pla2g4a, Hmcn1, ENSMUSG00000096851, Gm15479, Gm38009, Rgs8, Rnasel, C230024C17Rik, Acbd6, Cep350, ENSMUSG00000102833, Tor1aip1, Tor1aip2, Ralgps2, ENSMUSG00000101905, ENSMUSG00000103971, Cop1, Tnr, Zbtb37, Gas5, Snord47, Gm50452, Gm25789, Snord80, Snord78,
Gm23212, ENSMUSG00000105780, Suco, Pigc, Gm38304, Prrx1, Gm37073, ENSMUSG00000102363, Pou2f1, Gm26665, Gm37982, Uck2, ENSMUSG00000102909, Mgst3, Rxrg, Pbx1, Ndufs2, Dedd, Alyref2, ENSMUSG00000094668, Pigm, Sdccag8, Cep170, Cox20, Kif26b,
Coq8a, Itpkb, Nvl, Cnih4, Lbr, Degs1, Trp53bp2, ENSMUSG00000073482, Gm37516, Disp1, Dusp10, 1700056E22Rik, Mtarc2, Tgfb2, Gm29491, Gm37849, Esrrg, Kcnk2, Prox1, Prox1os, Tatdn3, Nsl1, Gm38161, Atf3, Ppp2r5a,
Ints7, Dtl, Nek2, Gm38037, Rd3, Hhat, A730013G03Rik, A130010J15Rik, Camk1g, Gm37783, Cr1l, Plekhg1, Zbtb2, Esr1, Syne1, Utrn, B230208H11Rik, Adat2, Pex3, ENSMUSG00000096790, ENSMUSG00000019865, Vta1, Gm47710, C330004P14Rik, Gm20125,
Gm47760, Cited2, Nhsl1, Tnfaip3, ENSMUSG00000111447, Pde7b, Eya4, Gm40614, Med23, Gm36908, L3mbtl3, ENSMUSG00000112797, Arhgap18, Lama2, Zup1, Trappc3l, Dse, ENSMUSG00000046463, Marcks, Tube1, Fam229b, Gtf3c6, ENSMUSG00000065870, Snord3a, Cdk19,
Gpr6, Bend3, Rtn4ip1, Gm48066, D030045P18Rik, Ascc3, Gm47917, Tbc1d32, Gm36595, Lims1, Dnajb12, Anapc16, Ascc1, Rpl27a-ps1, Lrrc20, Gm47595, Tysnd1, Col13a1, Tspan15, Hk1, Hk1os, Ddx50, Ccar1, Pbld2, Lrrtm3,
1110002J07Rik, Gm26576, Gm31763, Egr2, Cdk1, Ank3, ENSMUSG00000037747, Tfam, Cisd1, Gm35721, ENSMUSG00000112864, Rrp1, ENSMUSG00000112224, Hacl2, Ptbp1, Polr2e, Gpx4, Sbno2, Csnk1g2, Mob3a, Izumo4, Map2k2, Tle6, BC025920, Sirt6,
Ankrd24, AU041133, Glt8d2, Nfyb, Txnrd1, Washc4, Polr3b, ENSMUSG00000097309, Prdm4, Rtcb, Syn3, Hsp90b1, Ttc41, ENSMUSG00000092686, Igf1, Gm48476, Gm48752, Slc5a8, Gm47084, Gm17745, Lta4h, Metap2, ENSMUSG00000087798, Gm48126, Gm4792,
Mrpl42, Gm33981, Dcn, Lum, 4930473O22Rik, Gm34574, LOC118567817, Rassf9, Gm15664, Gm48207, Gm29685, ENSMUSG00000093762, Zdhhc17, Nap1l1, Gm30262, Caps2, Rab21, ENSMUSG00000112301, Kcnmb4, Kcnmb4os2, Rab3ip, ENSMUSG00000112627, Cpsf6, Gm34045, Gm47024,
Gm47026, Grip1os2, Helb, Mir763, Gm15961, Gm15910, Gm48591, Srgap1, Gm36208, Tafa2, Slc16a7, Mettl1, Eef1akmt3, Os9, Mbd6, ENSMUSG00000092593, Mars1, Gm48815, Hsd17b6, Baz2a, Rbms2, Mip, Stat2, Cs, Ankrd52,
Rps26, Ikzf4, Pym1, Dnajc14, Smtn, Slc35e4, Castor1, Gm11961, Ogdh, Snora9, Snhg15, Ccm2, Gm24000, Tns3, Gm36954, Fignl1, Meis1, Spred2, Aftph, Lgalsl, Wdpcp, Mdh1, Fam161a, ENSMUSG00000085665, Xpo1,
Pus10, Pex13, Bcl11a, Ccdc85a, Cfap36, Mtif2, Rtn4, Sptbn1, Chac2, Gm12111, Tlx3, Gm12116, Ranbp17, ENSMUSG00000085090, Gabrb2, Rnf145, Adam19, Mir8100, ENSMUSG00000085853, Dppa1, ENSMUSG00000082250, Irgm1, Zfp62, Hnrnph1, Rufy1,
Gm12199, Zfp454, Rmnd5b, Ube2b, Gm12204, Ppp2ca, ENSMUSG00000093006, Hspa4, Aff4, Uqcrq, G3bp1, Glra1, Gria1, Cnot8, ENSMUSG00000106175, Trim11, 2310058D17Rik, Mrpl55, 2610507I01Rik, Med9, Med9os, Pemt, Rai1, Alkbh5, Dhrs7b,
Tmem11, Snord49b, Snord49a, 2410006H16Rik, Trim16, Stx8, Cfap52, C78197, Ndel1, Snord118, Per1, Cntrob, Trappc1, Kcnab3os, Tmem88, Sat2, Fgf11, Tmem95, Slc16a13, Pimreg, Mir6338, Smtnl2, Zzef1, Cyb5d2, Tsr1,
Sgsm2, Hic1, Serpinf1, Gm12336, Tlcd2, Rph3al, Nxn, Abr, Gm12341, Nufip2, Flot2, Rpl23a, ENSMUSG00000065676, Pigs, Slc46a1, Ift20, Tnfaip1, Nlk, Zfp207, Psmd11, Rad51d, Pex12, Ap2b1, Taf15, Dusp14,
Aatf, Bcas3os1, Ints2, Med13, Rnft1, Ankrd40, Rsad1, Itga3, Kat7, Gm11520, Slc35b1, Gm29477, Spop, ENSMUSG00000085578, 4833417C18Rik, Mir196a-1, Hoxb8, Snx11, Cbx1, Sp2, Npepps, Gm11592, B230217C12Rik, Med1, Cdk12,
Mien1, Gm12352, Tns4, Krt10, Gm11940, Krt35, Krt17, Coasy, Ramp2, Wnk4, Coa3, Cntd1, Rdm1, ENSMUSG00000065767, ENSMUSG00000064702, Arl4d, Meox1, 4930417O22Rik, Dusp3, Cfap97d1, Mpp2, Grn, Gm11627, ENSMUSG00000086283, Gjc1,
Kif18b, Nmt1, Kansl1, Cdc27, Myl4, Limd2, ENSMUSG00000075480, Smarcd2, Prr29, Snord104, Gm22711, ENSMUSG00000105884, Polg2, Smurf2, ENSMUSG00000099125, Kpna2, Gm11656, Axin2, E030025P04Rik, ENSMUSG00000081088, ENSMUSG00000085324, 4732490B19Rik, Cog1, Fdxr, Jpt1,
Fbf1, Srp68, Septin9, Socs3, Engase, Ccdc40, Tbc1d16, Card14, Rptor, ENSMUSG00000043993, Bahcc1, ENSMUSG00000085501, ENSMUSG00000093264, Mir6935, Faap100, Slc25a10, ENSMUSG00000086929, Alyref, Anapc11, Cenpx, Lrrc45, Cbr2, Dnmt3a, Gm48001, 2900045O20Rik,
Mfsd2b, Atad2b, 5033421B08Rik, ENSMUSG00000042976, Laptm4a, Ttc32, Osr1, Gm48791, ENSMUSG00000103287, Rad51ap2, Platr19, Mycn, Gm35208, Lratd1, Gm4804, Trib2, ENSMUSG00000097580, Gm48607, Odc1, Gm22748, ENSMUSG00000113093, Adam17, Gm49586, Rrm2, Mboat2,
Id2, ENSMUSG00000113616, Lamb1, Cbll1, Gm29541, Hbp1, Sypl1, Gm16267, Atxn7l1, F730043M19Rik, Polr1f, Hdac9, Ankmy2, Sostdc1, Meox2, ENSMUSG00000113933, Gm17024, Dock4, Zfp277, Dnajb9, Mir5627, Pnpla8, Gm47096, Gm48518, Foxg1,
Prkd1, Strn3, Hectd1, Arhgap5, ENSMUSG00000064663, 1700031P21Rik, ENSMUSG00000064489, Psma6, Brms1l, Clec14a, Sec23a, Pnn, Mia2, ENSMUSG00000113429, Rpl17-ps3, Rps29, ENSMUSG00000099021, ENSMUSG00000105788, ENSMUSG00000106279, Lrr1, Nemf, Arf6, ENSMUSG00000052673, Frmd6, ENSMUSG00000113900,
Actr10, Jkamp, L3hypdh, Ppm1a, Six1, Mnat1, Gm48653, Gm34016, Cdc50b, Gm11042, ENSMUSG00000113031, Hspa2, 4930426I24Rik, Gm35189, Rdh12, Actn1, Gm47766, Exd2, Susd6, Gm47941, S2bpcox16, Synj2bp, Gm17191, ENSMUSG00000091947, Med6,
Sipa1l1, Gm48242, Dpf3, Zfyve1, Psen1, Numb, Isca2, Npc2, Nek9, Tmed10, Gm47819, Jdp2, Gm47863, Gm26531, Cipc, Adck1, Gm5655, Nrxn3, Gm40538, ENSMUSG00000086689, Gm8378, 4930559C10Rik, Flrt2, ENSMUSG00000112598, Ptpn21,
Nrde2, Gm10433, Gm48296, Gm40557, Dglucy, Ppp4r3a, D130020L05Rik, ENSMUSG00000113817, Otub2, Gsc, ENSMUSG00000114826, Bdkrb2, ENSMUSG00000083861, Bcl11b, Evl, ENSMUSG00000112940, 3110009F21Rik, Gm266, Klc1, Atp5mj, Tmem179, Siva1, Gm47474, Brf1, Ighv1-12,
Macc1, Akr1e1, ENSMUSG00000094772, Pitrm1, Mtr, Actn2, Heatr1, Edaradd, Gm30239, Gm48445, Gm48455, H3c10, H2bc14, H4c11, H4c12, H2ac15, H2bc15, ENSMUSG00000105580, H3c11, Zfp184, Gm11280, H2bc12, H2ac12, ENSMUSG00000104608, H4c9,
H2bc11, H2ac11, ENSMUSG00000105433, C230035I16Rik, Btn2a2, H3c8, H2bc9, H4c6, H3c6, H2ac8, ENSMUSG00000104771, H4c4, H2bc6, H1f4, ENSMUSG00000080741, H2bc4, H2ac6, ENSMUSG00000088030, ENSMUSG00000104997, H4c3, H4c1, Carmil1, Nrsn1, Sox4, Gm48662,
ENSMUSG00000087276, Foxc1, ENSMUSG00000113935, ENSMUSG00000098788, Bphl, 4930447K03Rik, Gm40909, Gm47157, Eci2, Rpp40, Gm48746, Fars2, Lyrm4, ENSMUSG00000114708, Rreb1, Ssr1, Gm47511, Slc35b3, ENSMUSG00000096932, Gm47348, ENSMUSG00000114491, Gm47039, Gm26688, Tfap2a, Gm47067,
Gcnt2, Gm37698, Mcur1, Gm23117, Gm33630, Gm47781, Jarid2, Mylip, Nup153, Tpmt, Kdm1b, Card19, Omd, Ogn, Cks2, Gm33424, Higd2a, Nop16, Faf2, Rnf44, Zfp346, Nsd1, Ddx41, ENSMUSG00000114633, Caml,
Pitx1, Smad5, Klhl3, Hnrnpk, Rmi1, Slc28a3, Tut7, ENSMUSG00000114354, Gm48396, Gm48397, Gas1, Gm35333, Gm3325, Gm47585, Mir27b, Mir23b, Mir3074-1, Mir24-1, Fancc, Ptch1, Gm30709, Slc71a2, Ptdss1, Mterf3, Zfp708,
Rsl1, Zfp458, Zfp595, Zfp874a, Gm38307, Zfp729a, ENSMUSG00000114923, Zfp738, ENSMUSG00000113121, Gm48593, Tent4a, Cep72, Gm8227, ENSMUSG00000112964, Ell2, ENSMUSG00000114125, Glrx, Gm29318, Gm4813, Adgrv1, Lysmd3, Cetn3, ENSMUSG00000097793, Gm55122, Atg10,
Ssbp2, Msh3, Dhfr, Cmya5, Gm36991, Wdr41, Aggf1, Gm48730, Poc5, ENSMUSG00000093116, Fcho2, Gm47158, ENSMUSG00000103545, Kdg4, ENSMUSG00000114846, Srek1, Adamts6, ENSMUSG00000098836, ENSMUSG00000099323, Gpbp1, Gm15287, Gm15326, Ankrd55, Il31ra, Slc38a9,
Gpx8, Esm1, Cspg4b, Snx18, Itga1, Gm49395, Isl1, Fgf10, 4833420G17Rik, Nim1k, ENSMUSG00000114369, ENSMUSG00000072723, Gm26661, Abhd6, Gm5087, Synpr, Gm47743, Thrb, Nr1d2, Gng2, Kcnk5, Nudt13, Zswim8, Ap3m1, Adk,
Kat6b, C130012C08Rik, Gm52992, Polr3a, Gm32224, Zmiz1, Gm47920, Pde12, ENSMUSG00000096052, Mir7672, Hesx1, Il17rd, Wnt5a, ENSMUSG00000097002, Gm35217, Lrtm1, Gm48004, Dcp1a, Tkt, Mettl6, Ankrd28, ENSMUSG00000115813, Wapl, ENSMUSG00000115007, ENSMUSG00000089901,
ENSMUSG00000083169, Gm15221, Samd4, ENSMUSG00000115410, Mir378c, Fbxo34, ENSMUSG00000021846, Gm49307, Gm49152, Ap5m1, Exoc5, Rpl19-ps3, Gm48950, Ttc5, Zfp219, Gm49086, Supt16, ENSMUSG00000097533, Mettl3, Dad1, Abhd4, ENSMUSG00000040840, Acin1, 1700123O20Rik, Slc7a8,
Pabpn1, Efs, Myh6, Ngdn, Ap1g2, Dhrs4, Irf9, Mdp1, Ltb4r2, Nynrin, Mphosph8, Btf3-ps18, 2410022M11Rik, Gjb6, Fgf9, Cab39l, Setdb2, Nup58, ENSMUSG00000101797, Ints6, Hmbox1, Ints9, Elp3, Clu, Trim35,
1700001G11Rik, Gm19216, Stc1, ENSMUSG00000114833, Chmp7, Rhobtb2, Gm4240, Dmtn, Rcbtb2, Rubcnl, Gpalpp1, Nufip1, Tsc22d1, 1700108F19Rik, Gm49003, Gm48954, Vwa8, Kbtbd6, Pcdh8, Pcdh17, Diaph3, Pcdh9, Klf5, Klf12, Gm41231,
Gm49237, Ednrb, ENSMUSG00000115548, Gm48972, Slitrk6, Gpc6, Gpr180, Gm49179, Clybl, Gm5089, Pcca, Ggact, 4930594M22Rik, Rimoc1, Gm2093, Ttc33, ENSMUSG00000087532, Dab2, Egflam, Gm16029, Nipbl, Nadk2, Adamts12, Sub1, Drosha,
6030458C11Rik, Cdh6, Cdh12, Gm48956, Zfp622, Otulin, Osr2, Mir599, Mir875, Rnf19a, Gm34529, Grhl2, Gm16136, Gm49077, Gm24751, Trps1, Mir1907, ENSMUSG00000115563, Eif3h, Utp23, Rad21, Enpp2, Taf2, Mtbp, Mrpl13,
Atad2, Sqle, Trib1, ENSMUSG00000097493, Lratd2, Gm49497, Myc, ENSMUSG00000099295, ENSMUSG00000115752, Asap1, Dnaaf11, Chrac1, Ago2, Gm17189, Zfp41, Pycr3, Zfp623, Ccdc166, Plec, Mir1942, Exosc4, Hgh1, Dgat1, Vps28, Tonsl,
Slc33a2, Zfp647, 1110038F14Rik, Rbfox2, ENSMUSG00000116413, Eif3d, Gga1, Lgals1, Fam227a, Apobec3, Rpl3, ENSMUSG00000105167, Tab1, Mief1, Atf4, Tnrc6b, Adsl, Gm31462, Mrtfa, 4930483J18Rik, Pmm1, Smdt1, Nfam1, Rrp7a, Poldip3,
Rnu12, Tspo, Pnpla3, Mir6392, Nup50, Siral2, Cdpf1, ENSMUSG00000089680, Trabd, 1810021B22Rik, Ncaph2, Lmf2, Sco2, Kif21a, ENSMUSG00000109770, Prickle1, Gm49445, Gm49173, Gm17546, 4833422M21Rik, Olfr278-ps1, Ccnt1, ENSMUSG00000091050, Gm49442, Lmbr1l,
Mcrs1, 1700120C14Rik, Gm49478, Nckap5l, ENSMUSG00000090500, Dazap2, ENSMUSG00000097093, Smagp, Slc4a8, AU021063, Itgb7, Sp1, Pcbp2, Npff, Mir688, Calcoco1, Hoxc13, Hoxc12, Hotair, ENSMUSG00000098572, ENSMUSG00000098541, ENSMUSG00000099328, Hoxc11, Hoxc10, Mir196a-2,
Hoxc6, Hoxc5, Mir615, Hoxc4, Cbx5, Gm49482, Zfp263, Zfp174, Vasn, Nmral1, Nudt16l1, Gm16861, Atf7ip2, Litaf, Ercc4, Mrtfb, Parn, Prkdc, Mcm4, Fgd4, Hic2, Gm49573, ENSMUSG00000116936, Klhl24, Yeats2,
ENSMUSG00000088049, Clcn2, Polr2h, Ephb3, Vps8, Gm49607, Liph, Etv5, Rfc4, ENSMUSG00000116733, Rtp4, Bcl6, Gm37419, Gm32126, A230028O05Rik, AU015336, P3h2, Gmnc, Gm26569, ENSMUSG00000084444, Xxylt1, Apod, Lmln, Mylk, ENSMUSG00000086324,
Eaf2, Golgb1, Gm49599, Rabl3, Gtf2e1, Gsk3b, Igsf11, Gm36742, Mir6540, 4932412D23Rik, Gm37946, Gm9968, Gramd1c, Naa50, Atp6v1a, Spice1, Cfap44, Ccdc80, Phldb2, Gm15640, Alcam, Zbtb11, ENSMUSG00000102101, Tfg, Nit2,
ENSMUSG00000097876, Gm20942, Gm25699, Gm15555, Jam2, Rwdd2b, Usp16, Gm49704, Hunk, Cfap298, ENSMUSG00000116607, Donson, Gm10785, Atp5po, ENSMUSG00000087190, Smim11, Rcan1, Runx1, Morc3, ENSMUSG00000116927, Kcnj15, Gm37259, 1600002D24Rik, B3galt5, Gm9242,
Arid1b, Sft2d1, 4930506C21Rik, Gm49987, T2, 4930452A19Rik, Qki, A230009B12Rik, Gm16168, Prkn, Pacrg, Agpat4, Gm49959, Wtap, Smoc2, Tbp, Psmb1, Chd1, Gm7483, Zfp960, Gm5165, Riok2, Gm53028, Lix1, Lnpep,
Ppp2r1a, Gm49761, Zfp51, Gm49691, Gm50433, Zfp945, Zfp213, Zfp13, Prss22, Kctd5, ENSMUSG00000085185, Ntn3, Tsc2, Nthl1, Sox8, Cerox1, Chtf18, Rpusd1, Capn15, 1700022N22Rik, Rab11fip3, Mrpl28, Gm50275, Kifc5b, Gm26724,
Mir7217, Gm49795, Trp53cor1, Gm36199, Gm26885, Rnf8, ENSMUSG00000098374, ENSMUSG00000117376, Umodl1, ENSMUSG00000013562, Hsf2bp, Zfp871, ENSMUSG00000091968, Gm50050, Zfp870, Zfp563, Zfp414, Psmb8, ENSMUSG00000092409, Sfta2, H2-T24, BC023719, Gm46573, ENSMUSG00000117011, Pla2g7,
Runx2, F630040K05Rik, Rsph9, Mad2l1bp, Polh, Xpo5, Abcc10, Mrpl2, Klc4, Ccnd3, Tomm6, Tomm6os, Daam2, Shd, Ubxn6, Hdgfl2, Ticam1, Plin3, Ptprs, Ranbp3, Ndufa11, Vmac, Clpp, Trip10, Gm49856,
AU016765, Gm4701, Ralbp1, Gm49871, ENSMUSG00000117335, Washc1, Gm49932, Mtcl1, Arhgap28, Epb41l3, Dlgap1, Gm20703, Tgif1, Gm9320, Smchd1, Lclat1, ENSMUSG00000090168, Slc30a6, Fez2, Atl2, Rpl21-ps7, Cox7a2l, ENSMUSG00000088193, ENSMUSG00000117446, Gm19696,
Zfp36l2, Thada, Dync2li1, Gm49969, Gm30117, Mcfd2, Calm2, Gm30794, Cul2, Bambi, ENSMUSG00000063087, Arhgap12, Rab18, Gm7523, Gm18526, Colec12, Gm50079, ENSMUSG00000092816, Thoc1, Gprasp3, Npc1, Lama3, Gm29200, Osbpl1a, Gm49970,
ENSMUSG00000117536, Gm53018, Zfp521, Kctd1, Cdh2, Gm50083, Dsc2, Ino80c, Wdr33, Stard4, Apc, Fam13b, Nme5, Kdm3b, ENSMUSG00000118145, Ctnna1, Lrrtm2, Sil1, Gm50149, Spata24, Gm50318, Dnajc18, Sting1, Gm41693, Ankhd1,
Cd14, Pcdhac2, Spry4, ENSMUSG00000118257, ENSMUSG00000083766, Fgf1, Arhgap26, Tcerg1, Dpysl3, Ap3s1, Atg12, Lvrn, Arl14epl, Commd10, ENSMUSG00000117588, Gm5095, Dmxl1, ENSMUSG00000086600, Zfp474, Cep120, 9330117O12Rik, C330018D20Rik, ENSMUSG00000105951, Fbn2, ENSMUSG00000089095,
Minar2, Rbm22, Hmgxb3, Mir145a, Apcdd1, Gm50128, Nedd4l, ENSMUSG00000114210, ENSMUSG00000118163, Gm24679, Mc4r, Gnal, Mppe1, Psmg2, Cep76, Cep192, 4930549G23Rik, Rnmt, Mims1, ENSMUSG00000110211, Tcf4, Gm31908, Mex3c, Ska1, Cxxc1,
ENSMUSG00000088144, Katnal2, Setbp1, Atp9b, Sall3, 4930445N18Rik, 4930592I03Rik, ENSMUSG00000118200, Cyb5a, Ppp6r3, ENSMUSG00000117739, Kmt5b, Ndufs8, ENSMUSG00000024869, Gm16312, Nudt8, 4833408A19Rik, B4gat1, Gm50388, Cnih2, Eif1ad, Banf1, Efemp2, Cfl1, Map3k11,
Pcnx3, Gm50315, Gm16538, Men1, Prdx5, Trmt112, Stip1, Otub1, Mark2, Spindoc, Rtn3, Tmem179b, Taf6l, Hnrnpul2, Ttc9c, Eml3, Rom1, Eef1g, Asrgl1, ENSMUSG00000024658, Gm50345, Fads2, Tmem138, Cyb561a3, Tkfc,
Tmem109, Osbp, Zfp91, Lpxn, Gm44505, Tle4, Gm50348, ENSMUSG00000117699, Rfk, 2410080I02Rik, Smc5, Apba1, Fxn, Pip5k1b, ENSMUSG00000117979, Smarca2, Gm35438, ENSMUSG00000117964, A930007I19Rik, Rpl31-ps20, Prkg1, Pten, Ifit2, Pank1, Hectd2
